Disease: immunodeficiency 95
Species: Rattus norvegicus
Database: Alliance of Genome Resources disease annotations
Description: A primary immunodeficiency disease that is characterized by the onset of recurrent and severe viral respiratory infections in infancy or early childhood and that has material basis in homozygous loss-of-function mutation in the IFIH1 gene on chromosome 2q24.
Identifier: DOID:0061065
Synonyms: IMD95
Parent terms: is a autosomal recessive disease; is a primary immunodeficiency disease
Evidence codes: IEA electronic annotation

Associated genes (1):
- Ifih1 (interferon induced with helicase C domain 1): implicated via orthology, IEA based on IFIH1 (Hsa)
